Organism: Rattus norvegicus
Source: Alliance of Genome Resources disease annotations
Evidence codes: IEA electronic annotation

Associated genes (1):
- Lmnb2 (lamin B2): implicated via orthology, IEA based on LMNB2 (Hsa)

Disease: autosomal dominant primary microcephaly 27
A primary microcephaly that is characterized by small head circumference apparent in early childhood and associated with global developmental delay manifest as delayed walking, inability to walk, impaired intellectual development, and poor or absent speech and that has material basis in heterozygous mutation in the LMNB2 gene on chromosome 19p13.
Identifier: DOID:0051038
Synonyms: MCPH27
Parent terms: is a autosomal dominant primary microcephaly
